Organism: Homo sapiens
Source: Rat Genome Database disease ontology annotations
Evidence codes: EXP inferred from experiment; IAGP association of genotype and phenotype; ISS sequence or structural similarity

Genes annotated directly (1):
- MID1 (midline 1): EXP from CTD; IAGP from ClinVar; IAGP from OMIM; 5 more

Disease: Opitz GBBB syndrome
A syndrome that is a congenital midline malformation syndrome that is characterized by hypertelorism, hypospadias, cleft lip/palate, laryngotracheoesophageal abnormalities, imperforate anus, developmental delay, and cardiac defects and that has material basis in mutation in the MID1 gene on chromosome Xp22.
Identifier: DOID:0080697
Synonyms: BBBG1; GBBB1; GBBB syndrome; hypertelorism-hypospadias sydrome; hypertelorism with esophageal abnormalities and hypospadias; hypertelorism with esophageal abnormality and hypospadias
Parent terms: is a X-linked recessive disease; is a hypospadias; is a cleft palate; is a Hypertelorism; is a Telecanthus
